DAGLB (Homo sapiens): relations recorded in curated interaction databases

DAGLB interacts with ACVR1C (BioGRID) [PMID 33961781]; APLNR (IntAct/BioGRID) [PMID 28514442, 33961781]; BTN2A1 (BioGRID) [PMID 26186194]; C3orf52 (BioGRID) [PMID 33961781]; CD9 (IntAct) [PMID 26686862]; CLEC14A (BioGRID) [PMID 33961781]; CLP1 (IntAct/BioGRID) [PMID 32296183]; CLRN2 (BioGRID) [PMID 33961781]; CMTM8 (BioGRID) [PMID 33961781]; EDAR (BioGRID) [PMID 33961781]; ENTPD7 (IntAct/BioGRID) [PMID 28514442, 33961781]; FAF2 (BioGRID) [PMID 26186194]; ICAM2 (BioGRID) [PMID 26186194]; IGSF8 (IntAct/BioGRID) [PMID 26186194, 28514442, 33961781]; IPPK (IntAct/BioGRID) [PMID 28514442]; LMBR1L (BioGRID) [PMID 31073040]; LPAR2 (BioGRID) [PMID 33961781]; LRRC25 (BioGRID) [PMID 33961781]; LRRC55 (BioGRID) [PMID 33961781]; MANSC1 (IntAct/BioGRID) [PMID 28514442, 33961781]; NBPF19 (BioGRID) [PMID 32296183]; NCR3LG1 (IntAct/BioGRID) [PMID 28514442, 33961781]; NOTCH2NLA (BioGRID) [PMID 32296183]; NOTCH2NLC (IntAct) [PMID 32296183]; NPC1 (BioGRID) [PMID 33144569].
DAGLB interacts with OR10H2 (BioGRID) [PMID 33961781]; PCDHAC2 (IntAct/BioGRID) [PMID 28514442, 33961781]; PCDHB3 (BioGRID) [PMID 33961781]; PCDHGA5 (IntAct/BioGRID) [PMID 28514442, 33961781]; PCDHGB4 (IntAct/BioGRID) [PMID 28514442, 33961781]; PCDHGC4 (BioGRID) [PMID 33961781]; PDCD1 (IntAct/BioGRID) [PMID 28514442, 33961781]; PISD (IntAct/BioGRID/HPRD) [PMID 16169070]; PMEL (IntAct/BioGRID) [PMID 28514442, 33961781]; PRKN (BioGRID) [PMID 35509820]; RXFP1 (BioGRID) [PMID 33961781]; S1PR4 (BioGRID) [PMID 33961781]; SFT2D1 (BioGRID) [PMID 33961781]; SGCA (BioGRID) [PMID 33961781]; SGCZ (BioGRID) [PMID 26186194]; SLAMF7 (BioGRID) [PMID 26186194]; SPACA1 (IntAct/BioGRID) [PMID 26186194, 28514442, 33961781]; SPINT2 (IntAct/BioGRID) [PMID 26186194, 28514442, 33961781]; TACSTD2 (BioGRID) [PMID 33961781]; TGFA (BioGRID) [PMID 33961781]; TMEM171 (IntAct/BioGRID) [PMID 26186194, 28514442, 33961781]; TPCN2 (IntAct/BioGRID) [PMID 28514442, 33961781]; TRIM25 (BioGRID) [PMID 29117863]; TRIM67 (BioGRID) [PMID 36215168]; TSPAN15 (IntAct) [PMID 26686862].
DAGLB interacts with TSPAN2 (IntAct/BioGRID) [PMID 28514442, 33961781]; TSPAN3 (BioGRID) [PMID 33961781]; TSPAN31 (BioGRID) [PMID 33961781]; TSPAN5 (IntAct/BioGRID) [PMID 26186194, 26686862, 28514442]; TTYH1 (BioGRID) [PMID 33961781]; VSIG1 (IntAct/BioGRID) [PMID 28514442, 33961781]; VSIG4 (IntAct/BioGRID) [PMID 26186194, 28514442]; ZDHHC12 (BioGRID) [PMID 33961781].